Organism: Homo sapiens
Source: Enrichr
Each entry lists genes read from a pathway figure of a published paper.

PMC5326620 F1: TBK1, TRAF6, IRF3, BAX, TRAF3, TRAF2
PMC3377831 F1: AANAT, ASMT, CYP1A2, CYP1A1, CYP1B1, CYP2C19, AAAS
PMC7422850 F4: XIAP, FAS, BCL2, BAX, FADD, BID
PMC6928935 F1: ELF4, PLP2, RICTOR, PDK1, DEPTOR, MTOR
PMC7251695 F1: FAS, BCL2, BAX, FADD, MTOR
PMC7551806 F1: SMAD3, SMAD2, IGF1, MTOR, IGF1R
PMC7311357 F1: CTSB, ACE2, ACE, APC, FURIN, CTSL, TMPRSS2, AGT
PMC7082839 F4: TRPC6, TRPC3, MTOR, EGFR, ATR
PMC3758882 F1: C5, C6, C7, C9, TCN1, VTN, C2, C3
PMC7946832 F1: C5, TCN1, MET, CD46, MTOR, C2, C3
PMC7815509 F1: NOTCH1, PDGFRA, MAG, MOG, MBP, SOX10, BRD7
PMC7895515 F1: SMAD3, SMAD2, SMAD4, MAK, TGFBR1, TGFBR2
PMC3159954 F2: PSMB8, STAT2, IFIT3B, IRF9, TYK2, JAK1, IFIT3
PMC7354287 F7: TGFB1, SMAD3, SMAD2, SMAD4, PTEN, PDK1
PMC7356809 F3: MAVS, TBK1, TRAF6, IRF3, TRAF3, TRAF2, IRF7
PMC7182350 F1: CYFIP1, BDNF, ABI2, EPHB2, EPHA4, TIAM1
PMC7813845 F4: BRD4, TBK1, IRF3, CGAS, NFKB1
PMC7232267 F4: SMAD3, KLB, FGF15, FGF19, FGF21, FGFR1
PMC7254954 F7: EGF, TXNIP, EPS15, MMP9, CBL, EGFR
PMC6935177 F9: LATS2, LATS1, TAFAZZIN, MST1, STAR, MAK
PMC7131993 F1: SRC, GSK3B, APC, CDH1, LRP6, LRP5
PMC7037748 F2: RNF43, ZNRF3, LRP6, LRP5, DKK1, APCDD1, LGR5, LGR4
PMC6825561 F1: APP, TFAM, NRF1, ULK2, ULK1, SIRT1, MTOR
PMC7793984 F1: PC, LAMP2, NPC2, LAMP1, PCX, NPC1
PMC5354927 F1: CCL21D, EED, GM13304, REST, GLI2, CCL21A, CCL21B, GM10591
PMC6168336 F6: ATG3, AXL, HGF, MET, MTOR
PMC7643020 F3: ATG3, TRADD, HTRA2, BAX, ATG5
PMC3901112 F1: ATG3, ATG4B, ATG5, ATF4, ATG12
PMC7762141 F2: MYD88, IRF3, TLR9, TIRAP, TLR6, CCR6, CCR4, CS
PMC6953055 F2: ZEB1, JUN, APC, MYC, TRPS1, PDCD4
PMC6373781 F8: TLR2, UNK, CD83, IL27, TLR6
PMC7793839 F1: MYD88, TBK1, TRAF6, IRF3, IRAK1, TRAF3, IRAK4, TLR4
PMC8001359 F9: TGFB1, SMAD3, ZEB1, SMAD2, SMAD4, CDH2, CDH1, TGFBR2
PMC4885105 F2: OCLN, NPC1L1, CD81, EGFR, LDLR, CLDN1
PMC7795003 F3: MAK, IGF1, SLC38A9, MTOR, JAK2
PMC2926258 F3: PTH, WNT10B, LRP6, LRP5, LRP4
PMC7031145 F7: MAK, PLP2, PTEN, MTOR, EGFR
PMC7222031 F2: APCS, CD96, PVR, TIGIT, NECTIN2
PMC4260746 F4: MYD88, NLRP1B, NLRP3, TIRAP, HMGB1, NLRC4, NLRP1
PMC7708490 F7: MELK, MMP7, PLK1, CDH2, CDH1, CDK1, TWIST1, CDC25C

Collection: PFOCR Pathways 2023
